# phospholipase D activity (GO:0004630)

Organism: Homo sapiens
Source: miEAA, GO Annotations indirect mature

microRNAs (102):
hsa-miR-8085 hsa-miR-30b-3p hsa-miR-185-5p hsa-miR-6779-5p hsa-miR-1909-3p hsa-miR-3689c hsa-miR-608 hsa-miR-6510-5p hsa-miR-3619-5p hsa-miR-505-5p hsa-miR-363-5p hsa-miR-4728-5p hsa-miR-4447 hsa-let-7d-5p hsa-miR-6780a-5p hsa-miR-4257 hsa-miR-5707 hsa-miR-4784 hsa-miR-6751-5p hsa-miR-7106-5p hsa-miR-6858-5p hsa-miR-6842-5p hsa-miR-638 hsa-miR-4644 hsa-miR-544b
hsa-let-7a-5p hsa-miR-6731-5p hsa-let-7i-5p hsa-miR-6086 hsa-miR-505-3p hsa-miR-6883-5p hsa-miR-2278 hsa-miR-6745 hsa-miR-3689b-3p hsa-miR-3175 hsa-miR-4458 hsa-miR-3689a-3p hsa-let-7c-5p hsa-miR-30c-1-3p hsa-miR-6803-5p hsa-miR-887-3p hsa-miR-6878-5p hsa-miR-588 hsa-miR-449b-3p hsa-miR-4472 hsa-miR-887-5p hsa-let-7b-5p hsa-miR-4293 hsa-miR-6785-5p hsa-miR-455-3p
hsa-miR-377-5p hsa-miR-6831-5p hsa-miR-4650-5p hsa-miR-2467-3p hsa-miR-877-5p hsa-miR-203b-3p hsa-miR-7847-3p hsa-miR-6851-5p hsa-miR-6799-5p hsa-let-7e-5p hsa-miR-21-5p hsa-miR-320a-3p hsa-miR-6807-5p hsa-miR-1972 hsa-miR-484 hsa-let-7g-5p hsa-miR-6516-5p hsa-miR-4306 hsa-miR-6134 hsa-miR-182-5p hsa-miR-6511a-5p hsa-miR-4651 hsa-miR-4689 hsa-miR-7110-5p hsa-miR-6788-5p
hsa-let-7f-5p hsa-miR-6752-5p hsa-miR-30c-2-3p hsa-miR-1827 hsa-miR-6835-5p hsa-miR-98-5p hsa-miR-3150b-3p hsa-miR-6499-3p hsa-miR-335-5p hsa-miR-6722-3p hsa-miR-1910-3p hsa-miR-1273h-5p hsa-miR-203a-3p hsa-miR-6880-5p hsa-miR-7158-3p hsa-miR-3927-3p hsa-miR-6786-5p hsa-miR-4500 hsa-miR-1233-5p hsa-miR-16-5p hsa-miR-149-3p hsa-miR-6778-5p hsa-miR-3689d hsa-miR-92a-2-5p hsa-miR-3612
hsa-miR-650 hsa-miR-4451
